Organism: Mus musculus
Source: miEAA, GO Annotations indirect mature

microRNAs (13):
- mmu-miR-206-3p
- mmu-miR-7b-5p
- mmu-miR-31-5p
- mmu-miR-362-3p
- mmu-miR-222-3p
- mmu-miR-329-3p
- mmu-miR-324-3p
- mmu-miR-181a-5p
- mmu-miR-19b-3p
- mmu-miR-1a-3p
- mmu-miR-150-5p
- mmu-miR-425-5p
- mmu-miR-466q

microRNA set: positive regulation of glomerular filtration (GO:0003104)
